# 4-alpha-glucanotransferase activity

Organism: Gallus gallus
Source: Gene Ontology annotations
Aspect: molecular function
Evidence codes: IBA biological aspect of ancestor; IEA electronic annotation

Catalysis of the transfer of a segment of a (1->4)-alpha-D-glucan to a new 4-position in an acceptor, which may be glucose or (1->4)-alpha-D-glucan.

Genes annotated directly (1):
- AGL (amylo-alpha-1, 6-glucosidase, 4-alpha-glucanotransferase): enables, IEA; IBA

Identifier: GO:0004134
Parent terms: is a hexosyltransferase activity
